GO term: DNA-directed DNA polymerase activity
Species: Drosophila melanogaster
Database: Gene Ontology annotations
Description: Catalysis of the reaction: deoxynucleoside triphosphate + DNA(n) = diphosphate + DNA(n+1); DNA-template-directed extension of the 3'-end of a DNA strand by one nucleotide at a time.
Identifier: GO:0003887
Parent terms: is a DNA polymerase activity
Aspect: molecular function
Evidence codes: IBA biological aspect of ancestor; IDA direct assay; IEA electronic annotation; IMP mutant phenotype; NAS non-traceable author statement

Genes annotated directly (10):
- CHKov1 (CHK domain ov1): enables, IEA
- PolA1 (DNA polymerase alpha subunit 1): enables, IDA PMID:1360647; IDA PMID:2128488; IDA PMID:3119583; IDA PMID:6235226; 5 more
- PolD1 (DNA polymerase delta subunit 1): enables, IDA PMID:1360647; IDA PMID:7907087; IDA PMID:8415662; IEA; 1 more
- PolE1 (DNA polymerase epsilon subunit 1): enables, IDA PMID:15135399; IDA PMID:9016770; IEA; IBA
- PolG1 (DNA polymerase gamma subunit 1): enables, IDA PMID:10506144; IDA PMID:11294646; IDA PMID:15537632; IDA PMID:26446790; 6 more
- PolH (DNA polymerase eta): enables, IDA PMID:11297519; IMP PMID:11297519; IEA; IBA
- PolI (DNA polymerase iota): enables, IDA PMID:11297519; IMP PMID:11297519; IEA; IBA
- PolQ (DNA polymerase theta): enables, IDA PMID:10343651; IDA PMID:15961355; IDA PMID:28542210; IEA; 1 more
- PolZ1 (DNA polymerase zeta subunit 1): enables, IDA PMID:15175013; IEA; IBA
- Rev1 (DNA polymerase Rev1): enables, IEA; IBA

Complexes and other annotated entities (4):
- DNA polymerase epsilon complex: enables, NAS PMID:31933406
- Mitochondrial DNA polymerase gamma complex: enables, IDA PMID:15537632
- DNA polymerase zeta complex: enables, NAS PMID:31933406
- DNA polymerase delta complex: enables, NAS PMID:31100062
